Organism: Caenorhabditis elegans
Source: WormEnrichr library Anatomic Associations WormBase 2018
Set type: genes associated with an anatomical structure

Genes (11):
unc-9, dkf-2, tor-2, flp-2, ntr-1, flp-22, ceh-14, kal-1, inx-7, ntr-2, flp-7

Set: PVWL(WBbt:0004066)
